Curated Gene Ontology annotations of one organism
Evidence codes: IDA direct assay

3'-5' DNA/RNA helicase activity (molecular function, GO:0033679)
- alhr2 (ATP-dependent helicase Lhr-Core protein 2): enables, IDA PMID:34206878

DNA binding (molecular function, GO:0003677)
- alhr2: enables, IDA PMID:34206878

DNA/DNA annealing activity (molecular function, GO:1990814)
- alhr2: enables, IDA PMID:34206878

DNA/RNA hybrid annealing activity (molecular function, GO:0097098)
- alhr2: enables, IDA PMID:34206878

RNA binding (molecular function, GO:0003723)
- alhr2: enables, IDA PMID:34206878

RNA strand annealing activity (molecular function, GO:0033592)
- alhr2: enables, IDA PMID:34206878

Organism: Thermococcus barophilus MP
